PMC5577301-in-17-237-s001.xls-AR Downregulated DEGs-Heart GSE4470 GENE AR
Homo sapiens, Enrichr library Rummagene transcription factors

Study: PMC5577301, GSE4470
Set type: gene sets mined from supplementary tables of open-access papers
Resource: https://rummagene.com/

Genes (180):
TNNC1, FZR1, C3, PSMD6, GAS1, LAPTM4B, NDUFC2, ACADVL, IMMT, TAX1BP3, FAM107A, DSTN, CSGALNACT1, SYPL1, HSPA8, NDUFS3, EIF1AX, TMED10, FBN2, RCOR1, NNT, AKT1, HBA2, MMP2, ATP5PD,
TTN, ACTN2, SRP14, ATP5MG, EIF1B, PLD1, PON2, GNAS, LRRN3, PPP2CB, PBX3, SORBS2, VEGFD, CKB, YBX1, CKMT2, ALDH2, SDHD, MRC2, YWHAZ, ART3, EI24, MGP, TBC1D8, PRKAR1A,
NFE2L2, KDM5D, LDLRAP1, GRB14, EML1, IL11RA, SRPK2, COL3A1, ACOX2, CILP, SORD, KLF9, NDUFC2-KCTD14, PKP2, KLHDC2, SMAD4, BNIP3, CLGN, NDRG4, FH, TNNT2, SBDS, PFKM, COL5A2, MRPL15,
CHCHD2P9, TOP2B, PCBD1, TIMP3, DYNC1I1, LYPLA1, RPA1, LYVE1, MRS2, CAVIN2, MTUS1, AREG, VTI1B, TEX2, PKIA, NPM1, UQCRB, EPDR1, VWF, ADH1A, CPQ, ATP5MGL, VPS45, RGCC, MDH1,
SMARCA1, COL1A2, BNIP2, SERPINA3, GNG5, GNG10, COPS4, USP13, FKBP9, SUCLA2, NDUFC1, GTPBP8, MAOA, KCTD3, CACNA2D3, PDZD2, MYOZ2, CRYL1, ARL5A, ADH1C, NDUFS1, ISOC1, PSMA2, DNAJC10, DLL1,
NDUFB4, CYP4B1, SRPX, FAF1, UQCRC1, ADAMTS5, SYNJ2, PDZRN3, TBCA, FHL2, ADIPOR1, NALF2, ATP5PO, MRPS22, CRYM, POPDC2, BTF3, CLIC4, P4HB, HBA1, MTRES1, SEMA3C, SIPA1L2, C7, PCSK6,
MATN2, CHCHD2, HEBP1, CTSD, MAGED1, GNG12, TIMP4, NEBL, ARMCX2, RIDA, ADH1B, GNG5B, BABAM2, CORO2B, KANK1, EIF1AY, PDLIM1, ILK, TCEAL1, CDH19, DSP, CLOCK, EIF3L, PCOLCE2, DES,
TMX4, SFRP5, NRDC, HADH, ADD3
